Organism: Homo sapiens
Source: miEAA, miRTarBase mature

microRNAs (59):
hsa-miR-100-3p, hsa-miR-100-5p, hsa-miR-1237-3p, hsa-miR-1248, hsa-miR-148a-5p, hsa-miR-15b-5p, hsa-miR-18a-5p, hsa-miR-192-5p, hsa-miR-203a-3p, hsa-miR-2117, hsa-miR-215-5p, hsa-miR-23b-3p, hsa-miR-2909, hsa-miR-3134, hsa-miR-3148, hsa-miR-3160-5p, hsa-miR-3162-5p, hsa-miR-323a-3p, hsa-miR-33a-3p, hsa-miR-3671, hsa-miR-3941, hsa-miR-4503, hsa-miR-452-3p, hsa-miR-4659a-5p, hsa-miR-4659b-5p,
hsa-miR-466, hsa-miR-4668-3p, hsa-miR-4668-5p, hsa-miR-4672, hsa-miR-4768-5p, hsa-miR-4776-3p, hsa-miR-4799-5p, hsa-miR-497-3p, hsa-miR-505-3p, hsa-miR-542-5p, hsa-miR-548aa, hsa-miR-548ap-3p, hsa-miR-548as-3p, hsa-miR-548at-3p, hsa-miR-548ay-3p, hsa-miR-548c-3p, hsa-miR-548t-3p, hsa-miR-5584-5p, hsa-miR-5590-5p, hsa-miR-5683, hsa-miR-607, hsa-miR-615-3p, hsa-miR-6750-5p, hsa-miR-6768-5p, hsa-miR-6822-5p,
hsa-miR-6833-3p, hsa-miR-6845-3p, hsa-miR-6868-3p, hsa-miR-6873-3p, hsa-miR-7856-5p, hsa-miR-92b-3p, hsa-miR-9500, hsa-miR-99a-5p, hsa-miR-99b-5p

microRNA set: PPP1CB
